# T cell

Organism: Danio rerio
Source: Alliance of Genome Resources curated wild-type expression
Aspect: zebrafish anatomy

A type of lymphocyte whose defining characteristic is the expression of a T cell receptor complex.

Genes expressed here (8):
- ikzf1 (IKAROS family zinc finger 1 (Ikaros)): (Larval:Day 4, RNA in situ) PMID:23213226
- il7r (interleukin 7 receptor): (Adult, RT-PCR) PMID:27601584; (Larval:Day 4, RNA in situ) PMID:23213226
- lck (LCK proto-oncogene, Src family tyrosine kinase): (Larval:Day 5, RNA in situ) PMID:27959755; (Larval:Day 5, RNA in situ) PMID:21330472; 3 more
- rag1 (recombination activating 1): (Larval:Days 14-20, immunohistochemistry) PMID:16018818; (Pharyngula:Prim-15, RNA in situ) PMID:17472439; 19 more
- rag2 (recombination activating gene 2): (Larval:Day 4, RNA in situ) PMID:24445282; (Larval:Protruding-mouth, RNA in situ) PMID:24445282
- trac (T cell receptor alpha constant): (Adult, RT-PCR) PMID:27601584
- trbc1: (Adult, RT-PCR) PMID:27601584
- trbc2: (Larval:Day 5, RNA in situ) PMID:23449473

Identifier: ZFA:0009046
Synonyms: immature T cell; immature T lymphocyte; immature T-cell; immature T-lymphocyte; mature T cell; mature T lymphocyte
Parent terms: is a lymphocyte
Child terms with annotated genes: alpha-beta T cell (1)
